Organism: Drosophila melanogaster
Source: FlyEnrichr library GO Biological Process 2018
Set type: genes annotated to a Gene Ontology biological process

Genes (21):
- CG34342 (uncharacterized protein)
- CG4770 (uncharacterized protein)
- CG30427 (uncharacterized protein)
- pdgy (pudgy)
- CG4020 (uncharacterized protein)
- CG10097 (uncharacterized protein)
- Sgp (Sgroppino)
- CG6178 (uncharacterized protein)
- CG1441 (uncharacterized protein)
- CG12268 (uncharacterized protein)
- CG14893 (uncharacterized protein)
- CG8303 (uncharacterized protein)
- BckdhB (Branched chain keto acid dehydrogenase E1 subunit beta)
- CG10096 (uncharacterized protein)
- FarO (Fatty acyl-CoA reductase in oenocytes)
- CG5065 (uncharacterized protein)
- BckdhA (Branched chain keto acid dehydrogenase E1 subunit alpha)
- CG8306 (uncharacterized protein)
- CG17562 (uncharacterized protein)
- CG17560 (uncharacterized protein)
- wat (waterproof)

Gene list: fatty-acyl-CoA metabolic process (GO:0035337)
